POU4F3 (POU class 4 homeobox 3)
Homo sapiens, ChEA3 tissue library, fibroblast

Content: genes co-expressed with the factor in samples of this tissue

Co-expressed genes (300):
GFI1 ATOH1 CCER2 ADAM11 CRACR2B CA7 CH17-248H7.2 FEV MDK FAM89B CCL1 AMIGO3 CYP26B1 RRAD CYP1A1 RP11-411B10.5 CHRM4 CBFA2T3 MKNK2 SSBP4 KCNC1 WNT9A LTBP3 SOHLH1 CH507-216K13.1
PNPLA2 FOXJ1 SLC25A22 MICALL2 AVP SLURP1 THBD PPP1R1A SQSTM1 GPR88 EEF1A2 CKB GPD1 CRYBA2 RP11-203M5.6 SHC1 TNFAIP2 DVL1 ENTPD8 CD7 BSNDP1 ESPN IGLV1-50 ZNF385A IFI30
FGF11 MID1IP1 USH1G RP11-34H11.6 TNFRSF18 RALGDS MC5R TYMP SCX SOX8 EFNA3 TWF2 HLA-A CBARP TMEM158 PARP10 GJD3 NR0B1 JUND ATP2B3 TRIM8 USP2 SRXN1 OXT SRPK3
RASA4 RP11-12A20.12 GIT1 TMIE CEP170B PITPNM3 EPHX1 RP11-548K12.3 SH2B2 AJM1 PIM3 APOL1 SBF1 LBX2 HOXD1 PKN1 EPN3 ZFPM1 ABCD1 GSE1 HTRA3 LGI3 FRG2LP PRKD2 AKR1B10
RNF208 MFSD12 PITX3 CHRD PRR5 LZTS2 GRK2 TAP2 HES6 AKT1 PRR7 SLC7A4 JAG2 DGKZ HMGA1 CDH24 PPP1R9B CASZ1 PACSIN1 PDLIM4 MELTF DDN KLRC3 SIPA1 ABHD8
RP11-561N12.6 PRKCD RP11-374M1.11 RTN4RL2 PLXNB2 MEF2D FAM20C ACAP3 CBX6 RP11-393M18.5 ZBTB42 SCRIB TGFB1 OTOP2 EPGN SNCG MIR1199 PLEKHH3 SLC6A8 AC018696.1 PPP6R2P1 COQ8A LAMA5 TKT MAFG
EXOC3L1 UPF1 RBM38 GZMM ADSS1 LY6E TEKTIP1 IGKV3D-7 GDF15 CLU MAP3K11 TMT1B CACNA1G APOL3 MDGA1 PARD6A DMPK PKD1 EPS8L2 ZMIZ1 WASF2 KLRC4 CTD-2355J17.2 PIDD1 ARPC1B
SH3GLB2 ADAM15 RP11-368M16.9 ESRRA LYNX1 RP11-295K3.1 CTSA RHBDF1 CH17-132F21.4 LRRC10B ARMC5 MADD ALAS1 HIC1 TBX1 SREBF1 THRA CIC ABHD2 CES2 ARHGAP23 TP53I13 TAFA3 INF2 TPRN
BARHL1 MINK1 CDC42EP4 MMRN2 RXRA SPAG9 MGAT4B SH3BP1 IRF1 MAPRE3 ZBTB7B RP11-157L3.6 TMEM259 RP11-328P23.3 RAB11FIP5 CST3 RP11-927P21.4 TSC22D4 ANXA11 ABHD15 CREG1 GPR153 PRR35 HLA-B PRKACA
BHLHA15 REM2 PIP5K1C SLC16A3 ELL FSCN1 MBD3L4 MPZ ANKRD63 EVA1B NGFR SLC17A7 ACSL5 RARA BHMT2 UBTD1 TTYH3 TXNIP H2AC25 EHBP1L1 MAP7D1 CAPN5 C14orf132 SKI KRT39
HLA-C MIDN STAT3 NR2F6 CDRT15P14 CD79A ABTB2 KDM2A PDXP CDKN1A PROB1 SEC14L2 CSNK1G2 CRAT RELT LONRF3 GAMT GPC1 PSMB10 SMIM1 AL034550.1 CLSTN3 RHOBTB2 NLRC5 POU4F1
HEXIM1 RP11-561N12.5 CXXC5 CNPPD1 LAGE3 VASN ALS2CL KIAA1755 IFI6 MRGPRE CDC34 AGAP3 SIGIRR RHBDL1 RNF10 CEL BAZ2A GRAMD4 PLCB3 BAG3 SLC10A3 KEAP1 PPM1J WDR81 RP11-147B8.4
